Organism: Homo sapiens
Source: miEAA, miRTarBase mature

microRNAs (26):
- hsa-miR-5195-5p
- hsa-miR-2114-5p
- hsa-miR-221-5p
- hsa-miR-8073
- hsa-miR-5588-3p
- hsa-miR-7977
- hsa-miR-34a-5p
- hsa-miR-4735-5p
- hsa-miR-6868-5p
- hsa-miR-192-5p
- hsa-miR-26b-5p
- hsa-miR-92b-5p
- hsa-miR-4736
- hsa-miR-1292-5p
- hsa-miR-1207-5p
- hsa-miR-6722-3p
- hsa-miR-4763-3p
- hsa-miR-7150
- hsa-miR-222-3p
- hsa-miR-215-5p
- hsa-miR-5690
- hsa-miR-1909-3p
- hsa-miR-483-3p
- hsa-miR-20b-3p
- hsa-miR-4471
- hsa-miR-8059

microRNA set: ERCC6L
